TG(20:4(5Z,8Z,11Z,14Z)/18:1(9Z)/18:3(9Z,12Z,15Z))[iso6]
Homo sapiens, Harmonizome dataset HMDB Metabolites of Enzymes

Link: http://www.hmdb.ca/metabolites/HMDB10523
Set type: metabolite
Association: protein-metabolite associations by manual literature curation
Measurement: association by literature curation

Genes (26):
APOC2, CEL, CES1, DGAT1, DGAT2, GPAT3, LIPC, LIPE, LIPF, LIPG, LPL, MGLL, MOGAT1, MOGAT2, MOGAT3, MTTP, P4HB, PLB1, PLIN4, PNLIP, PNLIPRP1, PNLIPRP2, PNLIPRP3, PNPLA2, PNPLA3,
PNPLA4
